Organism: Homo sapiens
Source: Enrichr library Azimuth 2023
Set type: marker genes of a cell type
Resource: https://azimuth.hubmapconsortium.org/

Genes (9):
ERBB4, MYO16, NMU, NOS1, NXPH1, PIEZO2, SOX6, SST, TAFA2

Set: Motor Cortex-cluster-SST+ NMU+ Layer 2-3 GABAergic Neuron
